# PMC9911815-Table 2.xlsx-Sheet1-dual Disease Co-Expressed Genes Up

Organism: Homo sapiens
Source: Enrichr library Rummagene signatures
Set type: gene sets mined from supplementary tables of open-access papers
Resource: https://rummagene.com/

Labelled up (36):
- COL1A2 (collagen type I alpha 2 chain)
- LIN7B (lin-7 cell polarity scaffold B)
- CTSZ (cathepsin Z)
- ZNF622 (zinc finger protein 622)
- GNS (glucosamine (N-acetyl)-6-sulfatase)
- GSTM3 (glutathione S-transferase mu 3)
- BMP7 (bone morphogenetic protein 7)
- AKR1A1 (aldo-keto reductase family 1 member A1)
- PSME3 (proteasome activator subunit 3)
- AGXT2 (alanine--glyoxylate aminotransferase 2)
- LEP (leptin)
- FAM111A (FAM111 trypsin like peptidase A)
- METAP2 (methionyl aminopeptidase 2)
- SPOCK2 (SPARC (osteonectin), cwcv and kazal like domains proteoglycan 2)
- HLA-DMB (major histocompatibility complex, class II, DM beta)
- C3 (complement C3)
- GDNF (glial cell derived neurotrophic factor)
- ALDOA (aldolase, fructose-bisphosphate A)
- ERBB3 (erb-b2 receptor tyrosine kinase 3)
- PRR23A (proline rich 23A)
- ADSL (adenylosuccinate lyase)
- LYZL4 (lysozyme like 4)
- PRR23B (proline rich 23B)
- PPIB (peptidylprolyl isomerase B)
- LCMT1 (leucine carboxyl methyltransferase 1)
- SIRPA (signal regulatory protein alpha)
- CFB (complement factor B)
- XRCC6 (X-ray repair cross complementing 6)
- PRKACA (protein kinase cAMP-activated catalytic subunit alpha)
- PRR23C (proline rich 23C)
- LHX8 (LIM homeobox 8)
- SFRP1 (secreted frizzled related protein 1)
- C1QBP (complement C1q binding protein)
- GRB2 (growth factor receptor bound protein 2)
- PRKCA (protein kinase C alpha)
- PRTN3 (proteinase 3)

Study: PMC9911815
